Organism: Homo sapiens
Source: GTRD 20.06 (part 7 of 9)
Method: at least one ChIP-seq meta-cluster of the factor in the promoter, -1000 to +100 bp from the transcription start site

Bound genes, continued:
MIR4798, MIR4802, MIR486-2, MIR493, MIR4999, MIR499B, MIR5000, MIR5009, MIR5087, MIR5088, MIR5091, MIR5093, MIR515-1, MIR5188, MIR5189, MIR519D, MIR544B, MIR548AL, MIR548AM, MIR548AU, MIR548AW, MIR548T, MIR548Z, MIR5588, MIR5591,
MIR5680, MIR5681A, MIR5684, MIR5685, MIR5688, MIR5689HG, MIR5691, MIR5693, MIR5695, MIR5696, MIR5698, MIR5700, MIR5707, MIR5708, MIR571, MIR572, MIR5739, MIR574, MIR5787, MIR581, MIR583, MIR584, MIR590, MIR593, MIR596,
MIR600HG, MIR607, MIR6070, MIR6072, MIR6077, MIR6080, MIR6081, MIR6089, MIR6090, MIR615, MIR616, MIR625, MIR629, MIR638, MIR6500, MIR6508, MIR659, MIR661, MIR663B, MIR670HG, MIR6715A, MIR6715B, MIR6720, MIR6722, MIR6728,
MIR6735, MIR6737, MIR6739, MIR6745, MIR6752, MIR6753, MIR6754, MIR6760, MIR6762, MIR6763, MIR6765, MIR6766, MIR6771, MIR6781, MIR6790, MIR6798, MIR6799, MIR6801, MIR6802, MIR6803, MIR6813, MIR6815, MIR6816, MIR6821, MIR6825,
MIR6833, MIR6835, MIR6851, MIR6853, MIR6860, MIR6863, MIR6864, MIR6868, MIR6892, MIR7-2, MIR7-3, MIR7-3HG, MIR7150, MIR7152, MIR7155, MIR7158, MIR7161, MIR759, MIR760, MIR762, MIR762HG, MIR770, MIR7845, MIR7851, MIR7974,
MIR8059, MIR8070, MIR8073, MIR8074, MIR8078, MIR8083, MIR874, MIR9-1HG, MIR9-3HG, MIR933, MIR942, MIR99AHG, MIR99B, MIRLET7E, MIRLET7I, MIRLET7IHG, MIS12, MIS18A, MIS18BP1, MISFA, MISO1, MISP, MISP3, MITD1, MITF,
MIX23, MIXL1, MKI67, MKKS, MKLN1, MKLN1-AS, MKNK1, MKNK2, MKRN1, MKRN2, MKRN2OS, MKRN3, MKRN4P, MKS1, MKX, MLC1, MLEC, MLF1, MLF1-DT, MLF2, MLH1, MLH3, MLKL, MLLT1, MLLT10,
MLLT11, MLLT3, MLLT6, MLNR, MLPH, MLST8, MLX, MLXIP, MLXIPL, MLYCD, MMAB, MMACHC, MMADHC, MMADHC-DT, MMD, MMD2, MME, MMEL1, MMGT1, MMP10, MMP11, MMP14, MMP15, MMP16, MMP17,
MMP19, MMP2, MMP20, MMP20-AS1, MMP23B, MMP24, MMP24OS, MMP25, MMP28, MMP7, MMP8, MMRN2, MMS19, MMS22L, MMUT, MN1, MNAT1, MND1, MNMIP1, MNS1, MNT, MNX1, MNX1-AS2, MOAP1, MOB1A,
MOB1B, MOB3A, MOB3B, MOB3C, MOB4, MOBP, MOCOS, MOCS1, MOCS2, MOCS2-DT, MOGAT1, MOGAT2, MOGAT3, MOGS, MOK, MON1A, MON1B, MON2, MORC1, MORC2, MORC2-AS1, MORC3, MORC4, MORF4L1, MORF4L2,
MORN1, MORN2, MORN3, MORN4, MORN5, MOS, MOSMO, MOSPD1, MOSPD2, MOSPD3, MOV10, MOV10L1, MOXD1, MPC1, MPC1L, MPC2, MPDU1, MPDU1-AS1, MPDZ, MPG, MPHOSPH10, MPHOSPH10P1, MPHOSPH6, MPHOSPH8, MPHOSPH9,
MPI, MPIG6B, MPLKIP, MPND, MPO, MPP1, MPP2, MPP3, MPPE1, MPPED1, MPPED2, MPRIP, MPST, MPV17, MPV17L, MPV17L2, MPZ, MPZL1, MPZL2, MPZL3, MR1, MRAP, MRAP2, MRAS, MRC2,
MRE11, MRFAP1, MRFAP1L1, MRFAP1L2, MRGBP, MRGPRF, MRGPRF-AS1, MRGPRG-AS1, MRI1, MRLN, MRM1, MRM2, MRM3, MRNIP, MRNIP-DT, MRO, MROH1, MROH2A, MROH5, MROH6, MROH7, MROH8, MRPL1, MRPL10, MRPL11,
MRPL12, MRPL13, MRPL14, MRPL15, MRPL16, MRPL17, MRPL18, MRPL19, MRPL2, MRPL20, MRPL20-AS1, MRPL21, MRPL22, MRPL24, MRPL27, MRPL28, MRPL3, MRPL30, MRPL32, MRPL33, MRPL34, MRPL35, MRPL36, MRPL37, MRPL38,
MRPL39, MRPL4, MRPL40, MRPL41, MRPL43, MRPL44, MRPL45, MRPL46, MRPL48, MRPL49, MRPL50, MRPL51, MRPL52, MRPL53, MRPL54, MRPL55, MRPL57, MRPL58, MRPL9, MRPS10, MRPS10P2, MRPS11, MRPS12, MRPS14, MRPS15,
MRPS15P1, MRPS16, MRPS17, MRPS18A, MRPS18B, MRPS18C, MRPS2, MRPS21, MRPS22, MRPS23, MRPS24, MRPS25, MRPS26, MRPS27, MRPS28, MRPS30, MRPS30-DT, MRPS31, MRPS31P5, MRPS33, MRPS34, MRPS35, MRPS5, MRPS6, MRPS7,
MRPS9, MRRF, MRS2, MRTFA, MRTFB, MRTO4, MS4A14, MS4A18, MS4A3, MS4A6A, MS4A7, MSANTD1, MSANTD2, MSANTD2-AS1, MSANTD3, MSANTD4, MSC, MSC-AS1, MSH2, MSH3, MSH4, MSH5, MSH5-SAPCD1, MSH6, MSI1,
MSI2, MSI2-AS1, MSL1, MSL2, MSL3, MSL3P1, MSLN, MSLNL, MSMO1, MSMP, MSN, MSRA, MSRB1, MSRB2, MSRB3, MST1, MST1L, MST1R, MSTO1, MSX1, MSX2, MT-ATP6, MT-ATP8, MT-CO1, MT-CYB,
MT-ND1, MT-ND2, MT-ND3, MT-ND4, MT-ND4L, MT-ND5, MT-ND6, MT-RNR1, MT-RNR2, MT-TA, MT-TC, MT-TE, MT-TF, MT-TG, MT-TH, MT-TI, MT-TK, MT-TL1, MT-TL2, MT-TM, MT-TN, MT-TP, MT-TR, MT-TS1, MT-TS2,
MT-TT, MT-TV, MT-TY, MT1E, MT1F, MT1G, MT1IP, MT1JP, MT1P3, MT1X, MT2A, MT3, MTA1, MTA1-DT, MTA2, MTA3, MTAP, MTARC1, MTARC2, MTATP6P2, MTATP8P2, MTBP, MTCH1, MTCH2, MTCL1,
MTCL2, MTCL3, MTCO1P23, MTCO1P27, MTCO1P31, MTCO1P5, MTCO2P27, MTCO3P12, MTCP1, MTCYBP21, MTDH, MTERF1, MTERF2, MTERF3, MTERF4, MTF1, MTF2, MTFMT, MTFP1, MTFR1, MTFR1L, MTFR2, MTG1, MTG2, MTHFD1,
MTHFD1L, MTHFD2, MTHFD2L, MTHFR, MTHFS, MTHFSD, MTIF2, MTIF3, MTLN, MTM1, MTMR1, MTMR10, MTMR11, MTMR12, MTMR14, MTMR2, MTMR3, MTMR4, MTMR7, MTMR9, MTMR9LP, MTNAP1, MTND2P11, MTND2P12, MTND2P7,
MTND4P18, MTND5P1, MTND5P11, MTND5P17, MTND6P20, MTND6P21, MTNR1A, MTNR1B, MTO1, MTOR, MTPAP, MTPN, MTR, MTRES1, MTREX, MTRF1, MTRF1L, MTRF1LP1, MTRFR, MTRR, MTSS1, MTSS2, MTTP, MTURN, MTUS1,
MTUS1-DT, MTUS2, MTX1, MTX2, MTX3, MUC1, MUC12, MUC12-AS1, MUC13, MUC17, MUC20, MUC22, MUC3A, MUC4, MUC5AC, MUC5B, MUC6, MUCL3, MUL1, MUS81, MUSTN1, MUTYH, MVB12A, MVB12B, MVD,
MVK, MVP, MX1, MX2, MXD1, MXD3, MXD4, MXI1, MXRA7, MXRA8, MYADM, MYADML, MYB, MYBBP1A, MYBL1, MYBL2, MYBPC1, MYBPC2, MYBPHL, MYC, MYCBP, MYCBP2, MYCBP2-AS1, MYCBPAP, MYCL,
MYCN, MYCNOS, MYD88, MYDGF, MYEF2, MYEOV, MYG1, MYH10, MYH11, MYH14, MYH15, MYH7, MYH7B, MYH9, MYH9-DT, MYL11, MYL12-AS1, MYL12A, MYL12B, MYL3, MYL4, MYL5, MYL6, MYL6B, MYL6B-AS1,
MYL9, MYLIP, MYLK, MYLK3, MYNN, MYO10, MYO15A, MYO15B, MYO16, MYO18A, MYO18B, MYO19, MYO1A, MYO1B, MYO1B-AS1, MYO1C, MYO1D, MYO1E, MYO1F, MYO1G, MYO1H, MYO5A, MYO5B, MYO5C, MYO6,
MYO7A, MYO7B, MYO9A, MYO9B, MYOF, MYOM1, MYOM2, MYOM3, MYORG, MYOT, MYOZ3, MYPOP, MYRF, MYRIP, MYSM1, MYZAP, MZF1, MZT1, MZT2A, MZT2B, N4BP1, N4BP2, N4BP2L1, N4BP2L2, N4BP3,
NAA10, NAA11, NAA15, NAA16, NAA20, NAA25, NAA30, NAA35, NAA38, NAA40, NAA50, NAA50P2, NAA60, NAA80, NAAA, NAALAD2, NAALADL1, NAALADL2, NAB1, NAB2, NABP1, NABP2, NACA, NACA4P, NACAD,
NACAP10, NACC1, NACC2, NADK, NADK2, NADK2-AS1, NADSYN1, NAE1, NAF1, NAGA, NAGK, NAGLU, NAGPA, NAGPA-AS1, NAGS, NAIF1, NALCN, NALF1, NALT1, NAMPT, NAMPT-AS1, NANOG, NANOS1, NANOS3, NANP,
NANS, NAP1L1, NAP1L2, NAP1L3, NAP1L4, NAP1L5, NAPA, NAPB, NAPEPLD, NAPG, NAPRT, NAPSA, NAPSB, NARF, NARF-AS2, NARS1, NARS2, NASP, NAT1, NAT10, NAT14, NAT16, NAT9, NATD1, NAV1,
NAV2, NAV3, NAXD, NAXD-AS1, NAXE, NAXEP1, NBAS, NBDY, NBEA, NBEAL1, NBEAL2, NBN, NBPF1, NBPF11, NBPF12, NBPF14, NBPF15, NBPF19, NBPF25P, NBPF26, NBPF3, NBPF9, NBR1, NBR2, NCALD,
NCAM1, NCAM1-AS2, NCAM2, NCAN, NCAPD2, NCAPD3, NCAPG, NCAPG2, NCAPH, NCAPH2, NCBP1, NCBP2, NCBP2AS2, NCBP2L, NCBP3, NCCRP1, NCDN, NCEH1, NCF4, NCK1, NCK1-DT, NCK2, NCKAP1, NCKAP1L, NCKAP5,
NCKAP5L, NCKIPSD, NCLN, NCMAP, NCOA1, NCOA2, NCOA3, NCOA4, NCOA5, NCOA6, NCOA7, NCOR1, NCOR2, NCR1, NCR2, NCR3, NCR3LG1, NCS1, NCSTN, NDC1, NDC80, NDE1, NDEL1, NDFIP1, NDFIP2,
NDFIP2-AS1, NDN, NDOR1, NDP-AS1, NDRG1, NDRG2, NDRG3, NDRG4, NDST1, NDST2, NDST3, NDUFA1, NDUFA10, NDUFA11, NDUFA12, NDUFA12P1, NDUFA13, NDUFA2, NDUFA3, NDUFA6, NDUFA6-DT, NDUFA7, NDUFA8, NDUFA9, NDUFAB1,
NDUFAF1, NDUFAF2, NDUFAF3, NDUFAF4, NDUFAF5, NDUFAF6, NDUFAF7, NDUFAF8, NDUFB1, NDUFB10, NDUFB10P2, NDUFB11, NDUFB2, NDUFB2-AS1, NDUFB3, NDUFB4, NDUFB4P12, NDUFB4P6, NDUFB6, NDUFB7, NDUFB8, NDUFB8P1, NDUFB9, NDUFC1, NDUFC2,
NDUFC2-KCTD14, NDUFS1, NDUFS2, NDUFS3, NDUFS4, NDUFS5, NDUFS6, NDUFS7, NDUFS8, NDUFV1, NDUFV1-DT, NDUFV2, NDUFV2-AS1, NDUFV3, NEAT1, NEB, NEBL, NECAB1, NECAB2, NECAB3, NECAP1, NECAP2, NECTIN1, NECTIN2, NECTIN3,
NECTIN4, NEDD1, NEDD4, NEDD4L, NEDD8, NEDD8-MDP1, NEDD9, NEFH, NEFHP2, NEFL, NEFM, NEGR1, NEIL1, NEIL2, NEIL3, NEK1, NEK10, NEK11, NEK2, NEK2-DT, NEK3, NEK4, NEK4P2, NEK5, NEK6,
NEK7, NEK8, NEK9, NELFA, NELFB, NELFCD, NELFE, NELL1, NELL2, NEMF, NEMP1, NEMP2, NEMP2-DT, NENF, NENFP1, NEO1, NEPRO-AS1, NES, NET1, NETO1, NETO2, NEU1, NEU3, NEU4, NEUID,
NEURL1, NEURL1B, NEURL2, NEURL3, NEURL4, NEUROD1, NEUROD2, NEUROG1, NEUROG2, NEUROG2-AS1, NEUROG3, NEXN, NF1, NF2, NFASC, NFAT5, NFATC1, NFATC2, NFATC2IP, NFATC3, NFATC4, NFE2, NFE2L1, NFE2L1-DT, NFE2L2,
NFE2L3, NFE4, NFIA, NFIA-AS1, NFIB, NFIB-AS1, NFIC, NFIL3, NFIX, NFKB1, NFKB2, NFKBIA, NFKBIB, NFKBID, NFKBIE, NFKBIL1, NFKBIZ, NFRKB, NFS1, NFU1, NFX1, NFXL1, NFYA, NFYB, NFYC,
NGDN, NGEF, NGF-AS1, NGFR, NGFR-AS1, NGLY1, NGRN, NGRNP4, NHEJ1, NHERF1, NHERF2, NHLRC1, NHLRC2, NHLRC3, NHLRC4, NHP2, NHS, NHSL1, NHSL2, NHSL3, NIBAN1, NIBAN2, NIBAN3, NICN1, NICOL1,
NID1, NIF3L1, NIFK, NIFK-AS1, NIFKP1, NIFKP5, NIM1K, NIN, NINJ1, NINJ2, NINJ2-AS1, NINL, NIP7, NIPA1, NIPA2, NIPAL1, NIPAL2, NIPAL3, NIPAL4, NIPBL, NIPSNAP1, NIPSNAP2, NIPSNAP3A, NIPSNAP3B, NISCH,
NIT1, NIT2, NKAIN1, NKAIN2, NKAIN3, NKAIN4, NKAP, NKAPD1, NKAPP1, NKD1, NKD2, NKG7, NKILA, NKIRAS1, NKIRAS2, NKPD1, NKRF, NKTR, NKX1-1, NKX2-1, NKX2-2, NKX2-3, NKX2-4, NKX3-1, NKX3-2,
NKX6-1, NLE1, NLGN1, NLGN2, NLGN4Y, NLK, NLN, NLRC4, NLRC5, NLRP1, NLRP12, NLRP14, NLRP2, NLRP6, NLRP7, NLRX1, NMB, NMD3, NME1, NME1-NME2, NME2, NME3, NME4, NME5, NME6,
NME7, NME9, NMI, NMNAT1, NMNAT2, NMNAT3, NMRAL1, NMRK1, NMT1, NMT2, NMTRQ-TTG12-1, NMU, NMUR1, NNAT, NNMT, NNT, NOAZFP, NOB1, NOBOX, NOC2L, NOC2LP1, NOC3L, NOC4L, NOCT, NOD1,
NOD2, NODAL, NOG, NOL10, NOL11, NOL12, NOL3, NOL4, NOL4L, NOL4L-AS1, NOL4L-DT, NOL6, NOL7, NOL8, NOL9, NOLC1, NOM1, NOMO1, NOMO2, NONO, NOP10, NOP14, NOP16, NOP2, NOP35P1,
NOP53, NOP56, NOP58, NOP9, NOPCHAP1, NORAD, NOS1, NOS1AP, NOS3, NOSIP, NOTCH1, NOTCH2, NOTCH3, NOTCH4, NOTO, NOTUM, NOVA1, NOVA1-DT, NOVA2, NOX4, NOX5, NOXA1, NOXO1, NPAP1, NPAP1P6,
NPAS1, NPAS2, NPAS3, NPAS4, NPAT, NPB, NPBWR2, NPC1, NPC1L1, NPC2, NPDC1, NPEPPS, NPEPPSP1, NPFF, NPFFR1, NPFFR2, NPHP1, NPHP3, NPHP3-ACAD11, NPHP3-AS1, NPHP4, NPHS1, NPIPB2, NPL, NPLOC4,
NPM1, NPM2, NPM3, NPNT, NPPB, NPPC, NPR1, NPR2, NPR3, NPRL2, NPRL3, NPSR1, NPSR1-AS1, NPTN, NPTN-IT1, NPTX1, NPTX2, NPTXR, NPW, NPY, NPY1R, NPY2R, NPY5R, NQO1, NQO1-DT,
NQO2, NQO2-AS1, NR0B1, NR0B2, NR1D1, NR1D2, NR1H2, NR1H3, NR1I2, NR1I3, NR2C1, NR2C2, NR2C2AP, NR2E1, NR2E3, NR2F1, NR2F1-AS1, NR2F2, NR2F2-AS1, NR2F6, NR3C1, NR3C2, NR4A1, NR4A2, NR4A3,
NR5A1, NR5A2, NR6A1, NRARP, NRAS, NRAV, NRBF2, NRBP1, NRBP2, NRCAM, NRDC, NRDE2, NREP, NREPP2, NRF1, NRG1, NRG2, NRG3, NRG4, NRGN, NRIP1, NRIP2, NRIP3, NRIP3-DT, NRL,
NRM, NRN1, NRN1L, NRP1, NRP2, NRROS, NRSN1, NRSN2, NRSN2-AS1, NRTN, NRXN1, NRXN1-DT, NRXN2, NRXN3, NSA2, NSD1, NSD2, NSD3, NSDHL, NSFL1C, NSG1, NSG2, NSL1, NSMAF, NSMCE1,
NSMCE1-DT, NSMCE2, NSMCE3, NSMCE4A, NSMF, NSRP1, NSUN2, NSUN3, NSUN4, NSUN5, NSUN6, NSUN7, NT5C, NT5C1A, NT5C2, NT5C3A, NT5C3AP1, NT5C3B, NT5DC1, NT5DC2, NT5DC3, NT5DC4, NT5E, NT5M, NTAN1,
NTAQ1, NTF3, NTF4, NTHL1, NTM, NTMT1, NTN1, NTN3, NTN4, NTN5, NTNG1, NTNG2, NTPCR, NTRK1, NTRK2, NTRK3, NUAK1, NUAK2, NUB1, NUBP1, NUBP2, NUBPL, NUCB1, NUCB1-AS1, NUCB2,
NUCKS1, NUCLEOLIN, NUDC, NUDCD1, NUDCD2, NUDCD3, NUDT1, NUDT10, NUDT11, NUDT12, NUDT14, NUDT15, NUDT16, NUDT16-DT, NUDT16L1, NUDT16L2P, NUDT17, NUDT18, NUDT19, NUDT19P4, NUDT19P5, NUDT2, NUDT21, NUDT22, NUDT3,
NUDT4, NUDT5, NUDT6, NUDT7, NUDT8, NUDT9, NUF2, NUFIP1, NUFIP2, NUMA1, NUMA1-AS1, NUMBL, NUP107, NUP133, NUP153, NUP155, NUP160, NUP188, NUP205, NUP210, NUP210L, NUP214, NUP35, NUP37, NUP42,
NUP43, NUP50, NUP50-DT, NUP54, NUP58, NUP62, NUP62CL, NUP85, NUP88, NUP93, NUP93-DT, NUP98, NUPR1, NUPR2, NUS1, NUSAP1, NUTF2, NUTM1, NUTM2A-AS1, NUTM2B-AS1, NVL, NWD1, NXF1, NXN, NXNL2,
NXPE1, NXPE3, NXPH1, NXPH2, NXPH3, NXPH4, NXT1, NXT2, NYAP1, NYNRIN, OAF, OARD1, OAS3, OASL2P, OAT, OAZ1, OAZ2, OAZ3, OBI1-AS1, OBSCN, OBSCN-AS1, OBSL1, OCA2, OCEL1, OCIAD1,
OCIAD2, OCLN, OCRL, ODAD1, ODAD2, ODAD3, ODAD4, ODAPH, ODC1, ODF2, ODF2L, ODR4, OFD1, OFD1P17, OGA, OGDH, OGDHL, OGFOD1, OGFOD2, OGFOD3, OGFR, OGFR-AS1, OGFRL1, OGG1, OGT,
OIP5, OIP5-AS1, OLA1, OLFM1, OLFM2, OLFM3, OLFML2A, OLFML2B, OLFML3, OLIG1, OLIG2, OLMALINC, OLR1, OMA1, ONECUT1, ONECUT2, OOEP, OPA1, OPA3, OPALIN, OPCML, OPHN1, OPLAH, OPN1LW, OPN3,
OPRK1, OPRL1, OPTN, OR10AD1, OR10AE3P, OR13J1, OR1J2, OR1J4, OR1R1, OR2B11, OR2I1, OR2K2, OR2W6P, OR4F13P, OR4G3P, OR51B8P, OR51D1, OR5AZ1P, OR5BA1P, OR5C1, OR6B2, OR6J1, OR7A19P, OR7A1P, OR7A5,
OR7E122P, OR7E14P, OR7E2P, OR7E47P, ORAI1, ORAI2, ORAI3, ORC1, ORC2, ORC3, ORC4, ORC5, ORC6, ORMDL1, ORMDL2, ORMDL3, OS9, OSBP, OSBP2, OSBPL10, OSBPL11, OSBPL1A, OSBPL3, OSBPL5, OSBPL6,
OSBPL7, OSBPL8, OSBPL9, OSCAR, OSCP1, OSER1, OSER1-DT, OSGEP, OSGEPL1, OSGEPL1-AS1, OSGIN1, OSGIN2, OSM, OSMR, OSR1, OSR2, OST4, OSTC, OSTCP1, OSTF1, OSTM1, OTOF, OTOP1P1, OTOP2, OTOP3,
OTUB1, OTUB2, OTUD1, OTUD3, OTUD4, OTUD5, OTUD6B, OTUD6B-AS1, OTUD7A, OTUD7B, OTULIN, OTULIN-DT, OTULINL, OTX1, OTX2, OVCA2, OVGP1, OVOL1, OVOL2, OVOS2P, OXA1L, OXA1L-DT, OXCT1, OXCT2P1, OXER1,
OXGR1, OXLD1, OXNAD1, OXR1, OXSM, OXSR1, OXT, OXTR, P2RX1, P2RX2, P2RX4, P2RX5, P2RX5-TAX1BP3, P2RX6, P2RX7, P2RY1, P2RY2, P2RY6, P2RY8, P3H1, P3H2, P3H2-AS1, P3H3, P3H4, P4HA1,
P4HA2, P4HA3, P4HA3-AS1, P4HB, P4HTM, PA2G4, PAAF1, PABIR1, PABIR2, PABIR3, PABPC1, PABPC1L, PABPC4, PABPC4L, PABPC5, PABPN1, PACC1, PACRG, PACRGL, PACS1, PACS2, PACSIN1, PACSIN2, PACSIN3, PADI1,
PADI2, PADI4, PAEP, PAF1, PAFAH1B1, PAFAH1B2, PAFAH1B3, PAFAH2, PAG1, PAGE4P1, PAGR1, PAH, PAICS, PAIP1, PAIP2, PAK1, PAK1IP1, PAK2, PAK4, PAK5, PAK6-AS1, PALB2, PALD1, PALLD, PALM,
PALM2, PALM2AKAP2, PALM3, PALMD, PALS1, PALS2, PAM, PAM16, PAMR1, PAN2, PAN3, PANK1, PANK1-AS1, PANK2, PANK3, PANK4, PANO1, PANX1, PANX2, PAOX, PAPLN, PAPOLA, PAPOLB, PAPOLG, PAPSS1,
PAPSS2, PAQR3, PAQR4, PAQR5, PAQR5-DT, PAQR7, PAQR8, PAQR9, PAQR9-AS1, PARAIL, PARD3, PARD3B, PARD6A, PARD6B, PARD6G, PARG, PARGP1, PARK7, PARK7P1, PARL, PARM1, PARN, PARP1, PARP10, PARP11,
PARP12, PARP14, PARP16, PARP1P1, PARP2, PARP3, PARP4, PARP6, PARP8, PARP9, PARPBP, PARS2, PART1, PARVB, PARVG, PASK, PATJ, PATL1, PATL1-DT, PATL2, PATZ1, PAWR, PAWRP1, PAX1, PAX2,
PAX3, PAX5, PAX6, PAX8, PAX8-AS1, PAX9, PAXBP1, PAXBP1-AS1, PAXIP1, PAXIP1-DT, PBDC1, PBK, PBLD, PBRM1, PBX1, PBX1-AS1, PBX2, PBX3, PBX4, PBXIP1, PC, PCAT19, PCAT7, PCBD1, PCBD2,
PCBP1, PCBP1-AS1, PCBP2, PCBP3, PCBP4, PCCA, PCCB, PCDH1, PCDH15, PCDH17, PCDH20, PCDH7, PCDH8, PCDH9, PCDHA11, PCDHA8, PCDHAC1, PCDHB1-AS1, PCDHB3, PCDHGA11, PCDHGA2, PCDHGA8, PCDHGB1, PCDHGB2, PCDHGC3,
PCDHGC4, PCED1A, PCED1B, PCF11, PCGF1, PCGF2, PCGF3, PCGF3-AS1, PCGF5, PCGF6, PCID2, PCIF1, PCK1, PCK2, PCLAF, PCLO, PCM1, PCMT1, PCMTD1, PCMTD2, PCNA, PCNP, PCNT, PCNX1, PCNX2,
PCNX3, PCNX4, PCNX4-DT, PCOLCE, PCOLCE-AS1, PCOLCE2, PCP4, PCP4L1, PCSK1, PCSK1N, PCSK2, PCSK4, PCSK5, PCSK6, PCSK7, PCSK9, PCTP, PCYOX1, PCYOX1L, PCYT1A, PCYT2, PDAP1, PDCD1, PDCD10, PDCD11,
PDCD2, PDCD2L, PDCD4, PDCD5, PDCD6, PDCD6IP, PDCD6IPP2, PDCD7, PDCL, PDCL3, PDCL3P6, PDE11A, PDE1B, PDE1C, PDE2A, PDE2A-AS1, PDE3A, PDE3B, PDE4A, PDE4B, PDE4C, PDE4D, PDE4D-AS1, PDE4DIP, PDE4DIPP6,
PDE5A, PDE6A, PDE6B, PDE6D, PDE6G, PDE7A, PDE7B, PDE7B-AS1, PDE8A, PDE8B, PDE9A, PDF, PDGFA, PDGFA-DT, PDGFB, PDGFC, PDGFD, PDGFRA, PDGFRB, PDHA1, PDHA1P1, PDHB, PDHX, PDIA2, PDIA3,
PDIA4, PDIA5, PDIA6, PDIK1L, PDK1, PDK2, PDK3, PDK4, PDLIM1, PDLIM2, PDLIM3, PDLIM4, PDLIM5, PDLIM7, PDP1, PDP2, PDPK1, PDPN, PDPR, PDPR2P, PDRG1, PDS5A, PDS5B, PDSS1, PDSS2,
PDX1, PDXDC1, PDXDC2P, PDXDC2P-NPIPB14P, PDXK, PDXP-DT, PDYN, PDZD11, PDZD2, PDZD4, PDZD7, PDZD8, PDZD9, PDZK1, PDZRN3, PDZRN4, PEA15, PEAK1, PEAK3, PEAR1, PEBP1, PEBP4, PECAM1, PECR, PEDS1,
PEDS1-UBE2V1, PEF1, PEG10, PEG13, PEG3, PELATON, PELI1, PELI2, PELI3, PELO, PELO-AS1, PELP1, PELP1-DT, PEMT, PENK, PEPD, PER1, PER2, PER3, PERM1, PERP, PES1, PET100, PET117, PEX1,
PEX10, PEX11A, PEX11B, PEX11G, PEX12, PEX13, PEX14, PEX16, PEX19, PEX2, PEX26, PEX3, PEX5, PEX5L, PEX5L-AS2, PEX6, PEX7, PF4, PF4V1, PFAS, PFDN2, PFDN4, PFDN5, PFDN6, PFKFB2,
PFKFB3, PFKFB3-AS1, PFKFB4, PFKL, PFKM, PFKP, PFKP-DT, PFN1, PFN2, PFN4, PGAM1, PGAM1P13, PGAM1P5, PGAM5, PGAP1, PGAP2, PGAP3, PGAP4, PGAP6, PGBD1, PGBD2, PGBD4, PGBD5, PGCKA1, PGD,
PGF, PGGHG, PGGT1B, PGK1, PGK2, PGLS, PGLS-DT, PGLYRP1, PGLYRP4, PGM1, PGM2, PGM2L1, PGM3, PGM5, PGM5P2, PGM5P3-AS1, PGP, PGPEP1, PGPEP1L, PGR, PGRMC1, PGRMC2, PGS1, PHACTR1, PHACTR2,
PHACTR3, PHACTR4, PHAF1, PHAX, PHB1, PHB1P9, PHB2, PHC1, PHC2, PHC3, PHETA1, PHETA2, PHEX-AS1, PHF1, PHF10, PHF11, PHF12, PHF13, PHF14, PHF19, PHF2, PHF20, PHF20L1, PHF21A, PHF21B,
PHF23, PHF24, PHF3, PHF5A, PHF6, PHF7, PHF8, PHGDH, PHIP, PHKA1, PHKA2, PHKB, PHKG1, PHKG2, PHLDA1, PHLDA1-AS1, PHLDA2, PHLDA3, PHLDB1, PHLDB2, PHLDB3, PHLPP1, PHLPP2, PHOSPHO1, PHOSPHO2,
PHOX2B, PHOX2B-AS1, PHPT1, PHRF1, PHTF1, PHTF2, PHYH, PHYHD1, PHYHIP, PHYHIPL, PHYKPL, PI16, PI3, PI4K2A, PI4K2B, PI4KA, PI4KAP1, PI4KB, PIANP, PIAS1, PIAS2, PIAS3, PIAS4, PIBF1, PICALM,
PICART1, PICK1, PID1, PIDD1, PIERCE1, PIERCE2, PIEZO1, PIEZO2, PIF1, PIGA, PIGB, PIGBOS1, PIGC, PIGF, PIGG, PIGH, PIGK, PIGL, PIGM, PIGN, PIGO, PIGO-AS1, PIGP, PIGQ, PIGR,
PIGS, PIGT, PIGU, PIGUP1, PIGV, PIGW, PIGX, PIGZ, PIH1D1, PIH1D2, PIK3AP1, PIK3C2A, PIK3C2B, PIK3C3, PIK3CA, PIK3CA-DT, PIK3CB, PIK3CD, PIK3CD-AS2, PIK3CG, PIK3IP1, PIK3R1, PIK3R2, PIK3R3, PIK3R4,
PIK3R5, PIK3R5-DT, PIK3R6, PIKFYVE, PILRA, PILRB, PIM1, PIM2, PIM3, PIMREG, PIN1, PIN1-DT, PIN4, PINK1, PINX1, PIP4K2A, PIP4K2B, PIP4K2C, PIP4P1, PIP4P2, PIP5K1A, PIP5K1B, PIP5K1C, PIP5KL1, PIPOX,
PIPSL, PIR, PISD, PISRT1, PITHD1, PITPNA, PITPNA-AS1, PITPNB, PITPNC1, PITPNM1, PITPNM2, PITPNM3, PITRM1, PITRM1-AS1, PITX1, PITX1-AS1, PITX2, PITX3, PIWIL1, PIWIL3, PIWIL4, PIWIL4-AS1, PJA1, PJA2, PJVK,
PKD1, PKD1-AS1, PKD1L1, PKD1L1-AS1, PKD1L2, PKD1P3, PKD1P6, PKD2, PKD2L1, PKD2L2, PKDCC, PKDREJ, PKHD1L1, PKIA, PKIA-AS1, PKIB, PKIG, PKLR, PKM, PKMYT1, PKN1, PKN2, PKN3, PKNOX1, PKNOX2,
PKNOX2-DT, PKP1, PKP2, PKP3, PKP4, PLA1A, PLA2G12A, PLA2G12B, PLA2G15, PLA2G2C, PLA2G4A, PLA2G4B, PLA2G4C, PLA2G4E-AS1, PLA2G4F, PLA2G5, PLA2G6, PLA2G7, PLA2R1, PLAA, PLAAT1, PLAAT2, PLAAT3, PLAAT4, PLAAT5,
PLAC8, PLAC9, PLAC9P1, PLAG1, PLAG1P1, PLAGL1, PLAGL2, PLAT, PLAU, PLAUR, PLB1, PLBD1, PLBD1-AS1, PLBD2, PLCB2, PLCB3, PLCB4, PLCD1, PLCD3, PLCE1-AS2, PLCG1, PLCG1-AS1, PLCH1, PLCH2, PLCL1,
PLCL2, PLCXD1, PLCXD2, PLD1, PLD2, PLD3, PLD4, PLD5, PLD6, PLEC, PLEK2, PLEKHA1, PLEKHA2, PLEKHA3, PLEKHA4, PLEKHA5, PLEKHA6, PLEKHA7, PLEKHA8, PLEKHA8P1, PLEKHB1, PLEKHB2, PLEKHD1, PLEKHF1, PLEKHF2,
PLEKHG1, PLEKHG2, PLEKHG3, PLEKHG4, PLEKHG4B, PLEKHG5, PLEKHG6, PLEKHH1, PLEKHH2, PLEKHH3, PLEKHJ1, PLEKHM1, PLEKHM1P1, PLEKHM2, PLEKHM3, PLEKHN1, PLEKHO1, PLEKHO2, PLGRKT, PLIN1, PLIN2, PLIN3, PLIN4, PLIN5, PLK1,
PLK2, PLK3, PLK4, PLK5, PLLP, PLOD1, PLOD2, PLOD3, PLP2, PLPBP, PLPP1, PLPP2, PLPP3, PLPP4, PLPP5, PLPP6, PLPPR1, PLPPR2, PLPPR3, PLPPR5, PLRG1, PLS1, PLS3, PLSCR1, PLSCR2,
PLSCR3, PLSCR4, PLTP, PLVAP, PLXDC1, PLXDC2, PLXNA1, PLXNA2, PLXNA3, PLXNA4, PLXNB1, PLXNB2, PLXNB3, PLXNC1, PLXND1, PM20D2, PMAIP1, PMEL, PMEPA1, PMF1, PMF1-BGLAP, PMFBP1, PML, PMM1, PMP22,
PMPCA, PMPCB, PMS1, PMS2, PMS2CL, PMS2P3, PMS2P4, PMVK, PNCK, PNISR, PNKD, PNKP, PNLDC1, PNLIPRP2, PNMA1, PNMA2, PNMA3, PNMA8A, PNMA8B, PNMA8C, PNMT, PNN, PNO1, PNP, PNPLA1,
PNPLA2, PNPLA3, PNPLA4, PNPLA6, PNPLA7, PNPLA8, PNPT1, PNRC1, PNRC1-DT, PNRC2, POC1A, POC1B-GALNT4, POC5, PODN, PODNL1, PODXL, PODXL2, POFUT1, POFUT2, POFUT3, POFUT4, POGK, POGLUT1, POGLUT2, POGLUT3,
POGZ, POLA1, POLA2, POLB, POLD1, POLD2, POLD3, POLD4, POLDIP2, POLDIP3, POLE, POLE2, POLE3, POLE4, POLG, POLG-DT, POLG2, POLH, POLI, POLK, POLL, POLM, POLN, POLR1A, POLR1B,
POLR1C, POLR1E, POLR1G, POLR1H, POLR1HASP, POLR2B, POLR2C, POLR2D, POLR2E, POLR2F, POLR2F-AS1, POLR2G, POLR2H, POLR2I, POLR2J, POLR2J2, POLR2J2-UPK3BL1, POLR2J3-UPK3BL2, POLR2J4, POLR2K, POLR2L, POLR2M, POLR3A, POLR3B, POLR3C,
POLR3D, POLR3E, POLR3F, POLR3G, POLR3GL, POLR3H, POLR3K, POLRMT, POLRMTP1, POM121, POM121C, POM121L12, POM121L2, POMC, POMGNT1, POMGNT2, POMK, POMP, POMT1, POMT2, POMZP3, PON1, PON2, PON3, POP1,
POP4, POP5, POP7, POPDC1, POPDC1-AS1, POR, PORCN, PORCN-DT, POT1, POTEA, POTEJ, POU2AF1, POU2AF3, POU2F1, POU2F2, POU2F3, POU3F1, POU3F2, POU3F3, POU4F1, POU4F2, POU5F1P6, POU5F2, POU6F1, POU6F2,
POU6F2-AS1, PPA1, PPA2, PPAN, PPARA, PPARD, PPARG, PPARGC1A, PPARGC1B, PPAT, PPCDC, PPCS, PPDPF, PPDPFL, PPEF1, PPFIA1, PPFIA2, PPFIA3, PPFIA4, PPFIBP1, PPFIBP2, PPHLN1, PPIA, PPIAP46, PPIAP68,
PPIAP88, PPIB, PPIC, PPID, PPIE, PPIEL, PPIF, PPIG, PPIH, PPIL1, PPIL2, PPIL3, PPIL4, PPIL6, PPIP5K2, PPL, PPM1A, PPM1B, PPM1D, PPM1E, PPM1F, PPM1G, PPM1H, PPM1J, PPM1K,
PPM1K-DT, PPM1L, PPM1M, PPM1N, PPME1, PPOX, PPP1CA, PPP1CB, PPP1CC, PPP1R10, PPP1R11, PPP1R12A, PPP1R12A-AS1, PPP1R12B, PPP1R12C, PPP1R13B, PPP1R13B-DT, PPP1R13L, PPP1R14A, PPP1R14B, PPP1R14B-AS1, PPP1R14C, PPP1R14D, PPP1R15A, PPP1R15B,
PPP1R16A, PPP1R16B, PPP1R17, PPP1R18, PPP1R1A, PPP1R1AP1, PPP1R1B, PPP1R1C, PPP1R2, PPP1R21, PPP1R26, PPP1R26-AS1, PPP1R26P1, PPP1R27, PPP1R2B, PPP1R35, PPP1R35-AS1, PPP1R36, PPP1R37, PPP1R3B, PPP1R3C, PPP1R3D, PPP1R3E, PPP1R3F, PPP1R3G,
PPP1R42, PPP1R7, PPP1R8, PPP1R9A, PPP1R9B, PPP2CA, PPP2CB, PPP2R1A, PPP2R1B, PPP2R2A, PPP2R2B, PPP2R2C, PPP2R2D, PPP2R3A, PPP2R3B, PPP2R3C, PPP2R5A, PPP2R5B, PPP2R5C, PPP2R5CP, PPP2R5D, PPP2R5E, PPP3CA, PPP3CA-DT, PPP3CB,
PPP3CB-AS1, PPP3CC, PPP3R1, PPP4C, PPP4R1, PPP4R2, PPP4R3A, PPP4R3B, PPP4R3B-DT, PPP4R4, PPP5C, PPP5D1P, PPP6C, PPP6R1, PPP6R2, PPP6R3, PPRC1, PPT1, PPT2, PPT2-EGFL8, PPTC7, PPWD1, PPY, PQBP1, PRADC1,
PRAF2, PRAG1, PRAME, PRAME-AS, PRANCR, PRC1, PRCC, PRCD, PRCP, PRDM1, PRDM10, PRDM10-DT, PRDM11, PRDM12, PRDM14, PRDM15, PRDM16, PRDM16-DT, PRDM2, PRDM4, PRDM5, PRDM6, PRDM6-AS1, PRDM7, PRDM8,
PRDM8-AS1, PRDM9, PRDX1, PRDX2, PRDX3, PRDX4, PRDX5, PRDX5P1, PRDX6, PREB, PRECSIT, PRELID1, PRELID2, PRELID3A, PRELID3B, PRELID3BP5, PREP, PREPL, PREX1, PREX2, PRF1, PRG2, PRH1, PRH1-PRR4, PRICKLE1,
PRICKLE2, PRICKLE2-DT, PRICKLE3, PRIM1, PRIM2, PRIMA1, PRIMPOL, PRKAA1, PRKAA2, PRKAB1, PRKAB1-AS1, PRKAB2, PRKACA, PRKACB, PRKACG, PRKAG1, PRKAG2, PRKAG2-AS2, PRKAG3, PRKAR1A, PRKAR1B, PRKAR1B-AS1, PRKAR1B-AS2, PRKAR2A, PRKAR2A-AS1,
PRKAR2B, PRKCA, PRKCB, PRKCD, PRKCE, PRKCG, PRKCH, PRKCH-AS2, PRKCI, PRKCQ, PRKCQ-AS1, PRKCSH, PRKCZ, PRKCZ-AS1, PRKCZ-DT, PRKD1, PRKD2, PRKD3, PRKD3-DT, PRKDC, PRKG1, PRKG1-AS1, PRKG2, PRKN, PRKRA,
PRKRIP1, PRKX, PRKY, PRLH, PRLHR, PRLR, PRMT1, PRMT2, PRMT2IP, PRMT3, PRMT5, PRMT5-DT, PRMT6, PRMT7, PRMT8, PRMT9, PRND, PRNP, PRNT, PROC, PROCA1, PROCR, PRODH2, PRODHLP, PROK2,
PROKR1, PROM1, PROM2, PRORP, PRORSD1P, PROS1, PROSER1, PROSER2, PROSER2-AS1, PROSER3, PROX1, PROX1-AS1, PROX2, PRP4K, PRPF18, PRPF19, PRPF3, PRPF31, PRPF38A, PRPF38B, PRPF39, PRPF39-DT, PRPF4, PRPF40A, PRPF40B,
PRPF6, PRPF8, PRPH, PRPS1, PRPS2, PRPSAP1, PRPSAP2, PRR11, PRR12, PRR13, PRR14, PRR15, PRR15L, PRR16, PRR18, PRR19, PRR20G, PRR22, PRR23B, PRR23E, PRR27, PRR29, PRR29-AS1, PRR3, PRR35,
PRR36, PRR4, PRR5, PRR5-ARHGAP8, PRR5L, PRR7, PRRC1, PRRC2A, PRRC2B, PRRC2C, PRRG1, PRRG2, PRRG3, PRRG4, PRRT1, PRRT1B, PRRT2, PRRT3, PRRT3-AS1, PRRT4, PRRX2, PRSS12, PRSS16, PRSS21, PRSS22,
PRSS23, PRSS27, PRSS3, PRSS30P, PRSS35, PRSS36, PRSS42P, PRSS48, PRSS51, PRSS56, PRSS57, PRSS8, PRTFDC1, PRTG, PRTN3, PRUNE1, PRUNE2, PRX, PRXL2A, PRXL2B, PRXL2C, PSAP, PSAT1, PSCA, PSD,
PSD2, PSD2-AS1, PSD3, PSD4, PSEN1, PSEN2, PSENEN, PSG11, PSG8, PSG8-AS1, PSIP1, PSKH1, PSKH2, PSMA1, PSMA2, PSMA3, PSMA3-AS1, PSMA4, PSMA5, PSMA6, PSMA7, PSMB1, PSMB10, PSMB2, PSMB3,
PSMB3P1, PSMB4, PSMB5, PSMB6, PSMB7, PSMB8, PSMB8-AS1, PSMB9, PSMC1, PSMC2, PSMC2P1, PSMC2P2, PSMC3, PSMC3IP, PSMC4, PSMC5, PSMC6, PSMD1, PSMD10, PSMD11, PSMD12, PSMD12P1, PSMD13, PSMD14, PSMD14-DT,
PSMD2, PSMD3, PSMD4, PSMD5, PSMD6, PSMD6-AS1, PSMD7, PSMD7-DT, PSMD8, PSMD8P1, PSMD9, PSME1, PSME2, PSME3, PSME3IP1, PSME4, PSMF1, PSMG1, PSMG2, PSMG3, PSMG3-AS1, PSMG4, PSORS1C1, PSPH, PSRC1,
PSTK, PSTPIP1, PSTPIP2, PTAR1, PTBP1, PTBP2, PTBP3, PTCD1, PTCD3, PTCH1, PTCH2, PTCHD1, PTDSS1, PTDSS2, PTEN, PTENP1, PTENP1-AS, PTER, PTF1A, PTGDR, PTGDR2, PTGDS, PTGER1, PTGER2, PTGER3,
PTGER4, PTGES, PTGES2, PTGES2-DT, PTGES3, PTGES3L, PTGES3L-AARSD1, PTGES3P4, PTGFR, PTGFRN, PTGIR, PTGIS, PTGR1, PTGR2, PTGR3, PTGS1, PTGS2, PTH1R, PTH2, PTH2R, PTHLH, PTK2, PTK2B, PTK6, PTK7,
PTMA, PTMS, PTOV1, PTOV1-AS1, PTOV1P1, PTP4A1, PTP4A2, PTP4A3, PTPA, PTPDC1, PTPMT1, PTPN1, PTPN11, PTPN12, PTPN13, PTPN14, PTPN18, PTPN2, PTPN21, PTPN23, PTPN23-DT, PTPN3, PTPN4, PTPN5, PTPN6,
PTPN7, PTPN9, PTPRA, PTPRB, PTPRCAP, PTPRD, PTPRD-AS1, PTPRD-DT, PTPRE, PTPRF, PTPRG, PTPRG-AS1, PTPRH, PTPRJ, PTPRK, PTPRM, PTPRN, PTPRN2, PTPRO, PTPRR, PTPRS, PTPRT, PTPRT-DT, PTPRU, PTPRVP,
PTPRZ1, PTRH1, PTRH2, PTRHD1, PTS, PTTG1, PTTG1IP, PUDP, PUF60, PUM1, PUM2, PUM3, PURA, PURB, PURG, PUS1, PUS10, PUS3, PUS7, PUS7L, PUSL1, PVALB, PVALEF, PVR, PVT1,
PWP1, PWP2, PWWP2A, PWWP2B, PWWP3A, PXDC1, PXDN, PXDNL, PXK, PXMP2, PXMP4, PXN, PXN-AS1, PXT1, PXYLP1, PYCARD, PYCARD-AS1, PYCR1, PYCR2, PYCR3, PYGB, PYGL, PYGM, PYGO1, PYGO2,
PYM1, PYROXD1, PYROXD2, PYURF, PYY, PYY2, QARS1, QDPR, QKI, QNG1, QPCTL, QPRT, QRFP, QRFPR, QRICH1, QRSL1, QSER1, QSOX1, QSOX2, QTGAL, QTMAN, QTMAN-AS1, QTRT1, QTRT2, R3HCC1,
R3HCC1L, R3HDM1, R3HDM2, R3HDM2-DT, R3HDM4, R3HDML, R3HDML-AS1, RAB10, RAB11A, RAB11B, RAB11B-AS1, RAB11FIP1, RAB11FIP2, RAB11FIP3, RAB11FIP4, RAB11FIP5, RAB12, RAB13, RAB14, RAB15, RAB17, RAB17-DT, RAB18, RAB19, RAB1A,
RAB1B, RAB20, RAB21, RAB22A, RAB23, RAB24, RAB25, RAB26, RAB27A, RAB27B, RAB28, RAB29, RAB2A, RAB2B, RAB30, RAB30-DT, RAB31, RAB32, RAB33A, RAB33B, RAB33B-AS1, RAB34, RAB35, RAB35-AS1, RAB36,
RAB37, RAB39A, RAB3A, RAB3B, RAB3D, RAB3GAP1, RAB3GAP2, RAB3IL1, RAB3IP, RAB3IP-DT, RAB40B, RAB40C, RAB42, RAB43, RAB4A, RAB4A-AS1, RAB4B, RAB5A, RAB5B, RAB5C, RAB5IF, RAB6A, RAB6B, RAB6D, RAB7A,
RAB7B, RAB8A, RAB8B, RAB9A, RABAC1, RABEP1, RABEP2, RABEPK, RABGAP1, RABGAP1L, RABGAP1L-DT, RABGEF1, RABGEF1P2, RABGGTA, RABGGTB, RABL2A, RABL2B, RABL3, RABL6, RAC1, RAC2, RAC3, RACGAP1, RACK1, RAD1,
RAD17, RAD18, RAD21, RAD21-AS1, RAD21L1, RAD23A, RAD23B, RAD50, RAD51, RAD51-AS1, RAD51AP1, RAD51AP2, RAD51B, RAD51C, RAD51D, RAD52, RAD54B, RAD54L, RAD54L2, RAD9A, RAD9B, RADIL, RADX, RAE1, RAET1E-AS1,
RAET1G, RAET1K, RAET1L, RAF1, RAG1, RAG2, RAI1, RAI14, RAI2, RALA, RALB, RALBP1, RALGAPA1, RALGAPA2, RALGAPB, RALGDS, RALGPS1, RALGPS2, RALY, RALYL, RAMAC, RAMP1, RAMP2, RAMP2-AS1, RAMP3,
RAN, RANBP1, RANBP10, RANBP17, RANBP2, RANBP3, RANBP3-DT, RANBP6, RANBP9, RANGAP1, RANGRF, RAP1A, RAP1B, RAP1GAP, RAP1GAP2, RAP1GDS1, RAP2A, RAP2B, RAP2C, RAP2C-AS1, RAP2CP1, RAPGEF1, RAPGEF2, RAPGEF3, RAPGEF4

Factor: ZBTB7A (zinc finger and BTB domain containing 7A)
